Organism: Homo sapiens
Source: Enrichr library Enrichr Users Contributed Lists 2020
Set type: gene lists contributed by users
Resource: https://maayanlab.cloud/Enrichr

Genes (915):
AAK1, AASDHPPT, ABCA5, ABCC1, ABHD12, ABHD2, ACER3, ACSL3, ACTB, ACTG1, ACTN4, ACTR1A, ACTR2, ADAM12, ADAM19, ADAM9, ADARB1, ADD1, ADM, AEBP2, AFAP1, AFF4, AGPAT3, AGPAT5, AIF1L,
AKAP11, AKIRIN1, ALG13, AMD1, AMIGO2, ANKFY1, ANKH, ANKRD46, ANKRD52, ANLN, ANP32A, ANP32CP, ANP32E, ANTXR2, ANXA1, ANXA2, ANXA2P2, ANXA5, AP1G1, AP2B1, AP3S2, APC2, API5, APOL6, APP,
ARCN1, ARF1, ARF3, ARHGDIA, ARHGEF12, ARID5B, ARL2BP, ARL6IP1, ARL6IP5, ARL6IP6, ARPC4, ARPP19, ASAP1, ASB1, ASB16, ASB6, ASPH, ASPN, ATAD1, ATF7, ATP11B, ATP13A3, ATP1B1, ATP2A2, ATP2B4,
ATP6AP2, ATP6V1C2, ATP6V1G1, ATP7A, ATP9A, ATRN, AXL, B2M, B4GALT1, B4GALT5, BAIAP2L1, BBX, BCAP29, BCAT1, BLMH, BRD4, BRI3, BSG, BTG3, BUB3, CACHD1, CADM1, CALD1, CALM1, CALM2,
CALU, CANT1, CANX, CAPN12, CAPRIN1, CAPZA1, CASC3, CASP2, CAST, CBFB, CBL, CBX1, CBX5, CBX6, CCDC47, CCDC50, CCL2, CCND1, CCNG2, CCNT2, CD164, CD276, CD2BP2, CD44, CD59,
CD9, CD99L2, CDC42SE1, CDC50A, CDC6, CDH6, CDK6, CDK9, CDKN2A, CDON, CDRT4, CDV3, CEBPG, CEBPZ, CELF1, CENPP, CEP170, CGGBP1, CHCHD2, CHCHD2P9, CHST3, CLIC4, CLSTN1, CLTC, CMPK1,
CMTM3, CMTM4, CMTM6, CNN3, COL11A1, COL12A1, COL4A1, COL5A1, CORO1C, CPA4, CPSF6, CPT1A, CRCP, CREB3L2, CREBZF, CRIM1, CRKL, CS, CSDE1, CSGALNACT2, CSNK1G1, CSRP1, CTBP2, CTDSPL2, CTNNA1,
CTSB, CTTNBP2NL, CUX1, CXCL12, CYB561, CYB5D1, CYB5R3, CYBRD1, CYTH3, DAG1, DAPK2, DBT, DCAF7, DCBLD2, DCP2, DCTN4, DCTN5, DDX17, DDX3X, DDX3Y, DDX6, DEK, DEPDC1, DERL1, DGCR2,
DHCR24, DHDDS, DHFR, DHFR2, DHRS2, DIAPH1, DIDO1, DIO2, DKK1, DKK3, DLST, DNAJA2, DNAJB2, DNAJB9, DNAJC10, DPY19L1, DPY19L4, DPYSL2, DPYSL3, DSEL, DYNC1I2, DYNLT3, DYRK2, ECE1, ECT2,
EDEM1, EDEM3, EDIL3, EEF1A1, EEF1A1P5, EFHD2, EFNB2, EGFR, EID1, EIF2S1, EIF2S3, EIF2S3B, EIF3A, EIF4A1, EIF4A2, EIF4E, EIF4G2, EIF4H, ELOVL5, ELOVL6, EMP1, ENAH, ENC1, ENO1, EP400,
EPB41L5, EPDR1, EPHA2, EPHB2, ERAP1, ERGIC1, ERH, ERLEC1, ERLIN1, ERMP1, ERRFI1, ESYT2, ETNK1, ETV5, EXOC7, EXTL3, EYA4, EZR, F3, FADS1, FADS2, FAF2, FAM13B, FAM168B, FAM20B,
FAM53C, FANCF, FBLIM1, FBXL18, FBXO28, FGF2, FHL2, FKBP9, FKTN, FLNB, FMNL3, FNDC3B, FOXJ3, FOXK1, FOXP1, FOXRED2, FSCN1, FSTL1, FSTL3, FUBP1, FYTTD1, FZD6, G3BP2, GALNT2, GAS5,
GATAD2B, GCNT1, GCOM1, GDE1, GFRA1, GGH, GIGYF2, GINS4, GJA1, GLCE, GLUL, GNA12, GNAI2, GNAQ, GNB1, GNL3L, GNS, GOLGA3, GON4L, GPC1, GPC6, GPD2, GPM6A, GPM6B, GPR107,
GPRC5B, GPX7, GRB2, GRPEL2, GRSF1, GSTCD, HAUS6, HERPUD1, HIF1A, HIP1, HIPK1, HIPK2, HMGB1, HMGCR, HNRNPA0, HNRNPA2B1, HNRNPC, HNRNPCL1, HNRNPCL2, HNRNPCL4, HNRNPF, HNRNPR, HNRNPU, HOXB3, HS2ST1,
HSBP1, HSD17B6, HSP90AA1, HSP90AA4P, HSPA13, ICMT, IDE, IDS, IFFO2, IGF1R, IGF2R, IGFBP5, IGSF3, IL11, IL13RA1, IL17RD, IPO9, IQGAP1, IRF7, IRGQ, IRS2, ITGA1, ITGAV, ITGB8, ITM2B,
ITPKB, JAG1, KATNAL1, KCNH6, KCNJ13, KCNMB3, KCTD10, KDELR2, KDM2A, KHDRBS1, KHSRP, KIDINS220, KLF10, KLHL24, KLHL9, KPNA4, KPNA6, KRAS, KRT80, LAMC1, LAMP2, LAPTM4B, LARP1, LASP1, LBR,
LCLAT1, LDLR, LDLRAP1, LEPR, LEPROT, LETM1, LGR4, LIF, LIMCH1, LIMD1, LIPA, LIPG, LMAN1, LNPEP, LOX, LPCAT1, LPCAT3, LPGAT1, MAFG, MAGT1, MALAT1, MAN1A2, MAP1B, MAP1LC3B, MAP1LC3B2,
MAP4, MAP4K4, MAPK1IP1L, MARCKS, MAT2A, MATR3, MAVS, MBNL1, MBTPS2, MCAM, MCFD2, MCL1, MDM2, MECP2, MED13, MEX3C, MFSD1, MGST1, MIAT, MIB1, MICAL3, MID1, MID1IP1, MKI67, MLEC,
MMP2, MOXD1, MPDU1, MRPL19, MRPL42, MRPL50, MRPS16, MRPS6, MRTO4, MSN, MSRB3, MT-CO1, MT-CYB, MT-ND1, MTAP, MTDH, MTPN, MTR, MXRA7, MYD88, MYH9, MYOF, MYZAP, NACC1, NAMPT,
NAV1, NCLN, NCOA4, NCOR2, NCS1, NDFIP1, NDST1, NEAT1, NEDD9, NEFL, NEUROD1, NF2, NFAT5, NFE2L1, NFIB, NFYA, NID1, NOL9, NONO, NOP56, NPLOC4, NPTN, NRAS, NRCAM, NRIP1,
NRP1, NRP2, NT5DC3, NTN1, NTRK3, NUCKS1, NUDT6, NUFIP2, OPA3, ORMDL3, OSMR, OSTC, OSTM1, PADI2, PADI3, PALLD, PARVA, PBX1, PCDH10, PCDH20, PCDHGA1, PCDHGA10, PCDHGA11, PCDHGA12, PCDHGA2,
PCDHGA3, PCDHGA4, PCDHGA5, PCDHGA6, PCDHGA7, PCDHGA8, PCDHGA9, PCDHGB1, PCDHGB2, PCDHGB4, PCDHGB5, PCDHGB6, PCDHGB7, PCDHGB8P, PCDHGC3, PCDHGC4, PCDHGC5, PCGF3, PCMT1, PCYOX1, PDCD6, PDGFRA, PDIA4, PDIA6, PDPK1,
PDPK2P, PDPR, PDXK, PEA15, PEG10, PELO, PEX19, PGAM5, PGK1, PGM2L1, PGRMC1, PHC3, PHF14, PHF6, PHLDA1, PIGF, PIGK, PIK3C2A, PIK3R1, PITPNA, PKD2L2, PKNOX1, PLAT, PLAU, PLBD2,
PLEKHA2, PLEKHF2, PLOD2, PLP2, PLXNA1, PMAIP1, PMEPA1, PMP22, POFUT1, POLDIP3, POLR2C, POLR2M, POPDC1, POT1, PPIA, PPIL1, PPP1CB, PPP2CB, PPP3R1, PPT1, PRC1, PRDX3, PREPL, PRKCSH, PRKDC,
PRNP, PRSS23, PSAP, PSD3, PSMB7, PSMD5, PSPH, PTBP1, PTBP2, PTCD3, PTGES3, PTGFRN, PTP4A1, PTP4A2, PTPN1, PTPN11, PTPRJ, PTPRK, PTTG1IP, PUM1, PUS7L, PVR, PXDN, PYGB, QKI,
RAB10, RAB11A, RAB14, RAB18, RAB2B, RAB31, RAB8B, RABGGTB, RAC1, RACGAP1, RAD23B, RAPGEF6, RAPH1, RB1, RBBP4, RBBP9, RBM14, RBM14-RBM4, RBM18, RBM33, RCN1, RCN2, RDX, RECQL5, RGMB,
RHOF, RLIM, RMRP, RNF11, RNF144A, RNF146, RNF149, RNF150, RNF185, RNF216, RNMT, RNU11, RP2, RPL18A, RPL27A, RPL28, RPL30, RPL39, RPPH1, RPS12, RPS2, RPS6KA3, RPS6KL1, RPSA, RPSA2,
RRM2, RTN3, RTN4, S100A16, S100PBP, S1PR3, SAMD4A, SAMD5, SAR1B, SARM1, SCARB2, SCD, SCRN1, SDC1, SDC3, SDC4, SDCBP, SEC14L1, SEC23A, SEC61A1, SEC62, SEL1L, SEMA3C, SERINC5, SERPINE1,
SERPINH1, SESTD1, SETD7, SFRP1, SGPL1, SGPP1, SH3PXD2B, SHC4, SKA2, SKP1, SLC12A2, SLC16A1, SLC1A1, SLC1A4, SLC1A5, SLC2A1, SLC2A12, SLC30A7, SLC35B2, SLC35B4, SLC35D1, SLC35E1, SLC35F2, SLC38A1, SLC38A2,
SLC39A1, SLC39A14, SLC39A9, SLC3A1, SLC46A1, SLC4A7, SLC5A2, SLC5A3, SLC7A1, SLC7A11, SLC7A2, SLC7A5, SLC7A6, SLC9A8, SLCO3A1, SMAD3, SMS, SMYD5, SNED1, SNHG10, SNHG3, SNHG6, SNHG7, SNHG8, SNORA62,
SNORA64, SNRPC, SNX10, SNX19, SNX6, SORT1, SOX11, SOX4, SP1, SP3, SPARC, SPCS1, SPCS2, SPOCK1, SPP1, SPPL2B, SPRN, SQSTM1, SRC, SREBF2, SRP14, SSR1, SSR3, STARD7, STAT3,
STC1, STC2, STMN1, STX16, STX6, SUMO2, SUMO3, SUN1, SURF4, SYNC, SYNCRIP, SYT11, TACC1, TBC1D2B, TBL1XR1, TCEA1, TCF12, TCF7L2, TEAD1, TEX101, TEX261, TFRC, TGFBI, TGFBR1, TGFBR2,
TGOLN2, THBS1, THSD4, TIGD2, TIMP2, TIPE1, TIPIN, TM4SF1, TM9SF4, TMBIM6, TMCO1, TMED10, TMED5, TMED7, TMED7-TICAM2, TMEM106B, TMEM107, TMEM120B, TMEM127, TMEM154, TMEM164, TMEM165, TMEM184B, TMEM192, TMEM201,
TMEM209, TMEM222, TMEM33, TMEM43, TMEM59, TMEM9, TMT1A, TMX1, TMX3, TMX4, TNC, TNFAIP2, TNFRSF19, TNPO1, TNPO2, TNRC6B, TNS1, TNS3, TOM1L2, TOMM20, TOR1AIP2, TPCN1, TPM4, TPP1, TPT1,
TPT1P8, TRAM2, TRIM2, TRUB1, TSNAX, TSPAN14, TSPAN3, TSPAN9, TTL, TTLL12, TTYH3, TUB, TUBA1B, TWSG1, TXNDC15, TXNDC5, TXNRD1, UBA2, UBE2E3, UBE2G1, UBQLN1, UBR1, UGGT1, UNC119B, USP13,
USP22, VAMP7, VAPA, VCAN, VCL, VEGFA, VEZF1, VHL, VIM, VKORC1L1, VMA21, VOPP1, VPS39, WASF2, WDR82, WDR83, WEE2, WIPF2, WNT5A, WTAP, WWTR1, XPO7, XPR1, YAP1, YES1,
YKT6, YWHAG, YWHAQ, YWHAZ, YY1AP1, ZBTB4, ZDHHC18, ZFAND3, ZFAND5, ZFYVE27, ZIC1, ZNF512B, ZNF609, ZNF664, ZSWIM4

Set: Msi1 targets
